Transcription factor: Elk3 (ETS transcription factor ELK3)
Species: Mus musculus
Database: DoRothEA, low-confidence levels D and E
Confidence scale: A (highest, curated) to E (lowest, predicted from motifs or co-expression)

Confidence E, negative mode of regulation (1268):
0610030E20Rik, 1110032F04Rik, 1810010H24Rik, 2310022B05Rik, 4930453N24Rik, 5730480H06Rik, 9530068E07Rik, A2m, A4galt, Aadat, Aar2, Abcb1a, Abcb1b, Abi3, Abl2, Ablim3, Abracl, Acaa1a, Acaa1b, Acap2, Acot8, Acsl4, Acsl5, Actg1, Actr2,
Actr3, Acvr1, Acvr2a, Adam10, Adam9, Adgre5, Adgrf5, Adgrl2, Adgrl4, Adprs, Afap1, Afap1l1, Agpat4, Ahnak, Ahr, Aida, Aldh1a3, Aldh1l2, Alkbh3, Angpt2, Angptl2, Ankrd29, Ankrd42, Ankrd44, Ankrd50,
Ano6, Anp32e, Antkmt, Antxr1, Anxa1, Anxa2, Anxa5, Anxa7, Ap1b1, Ap1m1, Ap1s2, Ap2s1, Aplnr, Apol10a, Apol10b, Apol11a, Apol11b, Apol9a, Apol9b, Apom, App, Appl2, Aqp1, Arf6, Arfgap2,
Arfip1, Arhgap18, Arhgap23, Arhgap29, Arhgap31, Arhgdib, Arhgef10l, Arhgef15, Arhgef3, Arid4a, Arl13b, Arl15, Arl2bp, Arl4a, Arl5b, Arl6ip5, Arln, Armh4, Arpc1b, Arpc2, Arpc5, Arsj, Asap1, Asb9, Asph,
Atl3, Atp10d, Atp11c, Atp13a1, Atp6ap2, Atp8b1, Aurkaip1, Avpr2, Azi2, B2m, B3galnt1, B3gnt5, Baalc, Bace2, Bag6, BC016579, Bcap29, Bcl10, Bcl6b, Bdkrb1, Begain, Bfar, Bgn, Bicc1, Bicd1,
Bloc1s6, Bmal2, Bmpr2, Bnip2, Bnip3l, Borcs7, Bpgm, Brcc3, Brf2, Brms1l, Bst1, Bst2, Btbd1, Btbd10, Bud31, Bzw1, C1galt1c1, C1s1, C1s2, C2cd3, C87436, Cadps2, Calcrl, Calhm2, Calhm5,
Calm2, Camsap2, Capn2, Caprin1, Capza2, Capzb, Card10, Card6, Cav1, Cav2, Cbfb, Cbl, Cbx2, Ccdc174, Ccdc39, Ccdc80, Ccdc88a, Ccdc88c, Ccdc9, Ccm2l, Ccny, Ccp110, Cd109, Cd302, Cd34,
Cd36, Cd40, Cd44, Cd59a, Cd59b, Cd74, Cd93, Cdc27, Cdc37l1, Cdc42, Cdc45, Cdca4, Cdh11, Cdh13, Cdh5, Cdh6, Cdk13, Cdk17, Cdk2ap1, Cdyl2, Cep170, Cep68, Cep95, Cfap57, Cfi,
Cgas, Cggbp1, Cgref1, Chchd2l2, Chmp1a, Chmp3, Chn1, Chst14, Chsy1, Chsy3, Chuk, Cib1, Cks1b, Cldnd1, Clec12b, Clec14a, Clic4, Clk2, Clpb, Clstn1, Cmklr2, Cmpk2, Cmtm3, Cmtm6, Cmtm7,
Cnih1, Cnn3, Cnot6, Cnrip1, Cntrob, Cog3, Cog4, Col15a1, Col18a1, Col4a1, Col5a2, Colec12, Commd8, Cops8, Cox14, Coxfa4, Coxfa4l2, Cpe, Cpeb4, Cpne2, Cpsf3, Cpt1c, Cptp, Cpxm1, Creb5,
Creg1, Crybg1, Csf1, Csf2rb, Csf2rb2, Csgalnact2, Csnk1a1, Csnk1g3, Ctbs, Ctdnep1, Cthrc1, Ctnnal1, Ctsc, Ctsk, Ctso, Ctss, Cttn, Cttnbp2nl, Cul4b, Cwc27, Cx3cl1, Cxcl12, Cyb561, Cyb5b, Cyfip1,
Cyp1b1, Cyp7b1, Cyren, Cyyr1, D030056L22Rik, D16Ertd472e, Dab2, Dach1, Dact1, Dapk3, Daxx, Dbr1, Dck, Dclre1b, Dctd, Dcun1d3, Ddost, Ddrgk1, Ddx39b, Ddx5, Ddx60, Desi2, Dhfr, Dhps, Dhrs7c,
Dhx34, Dhx40, Dipk2b, Dkk3, Dlc1, Dlst, Dmap1, Dnaaf5, Dnajc10, Dnajc7, Dnm3, Dnmt1, Dock1, Dock4, Dok5, Dpp8, Dpy19l1, Dpyd, Dpysl2, Dram1, Dse, Dtwd1, Dusp6, Dynlt3, Dysf,
E2f3, Ebna1bp2, Ecm1, Ecscr, Edil3, Ednrb, Edrf1, Eeig2, Efcab14, Efemp1, Efnb1, Efnb2, Ehd3, Ehd4, Eid1, Eif2a, Eif3g, Eif3h, Eif3l, Eif4e2, Eif4g2, Eif5a, Eif5a2, Elavl1, Elf4,
Elmo1, Elp5, Emcn, Eme1, Emg1, Emp1, Endod1, Eng, Enoph1, Enox2, Enpep, Enpp2, Epb41l2, Epb41l4a, Epha2, Eps8, Epsti1, Erbb2, Erg, Eri2, Erlin1, Ermard, Ermardl2, Ets1, Evc2,
Exoc5, Exosc4, Ext1, Ext2, Eya3, F2r, F2rl2, Fabp5, Fam107b, Fam110d, Fam124b, Fam171b, Fam174a, Fam241a, Fam32a, Fam3c, Fam89a, Far2, Fbn1, Fbxl6, Fbxo28, Fbxw2, Fgd5, Fgf7, Fgl2,
Fjx1, Fkbp1a, Fkbp7, Fli1, Flt1, Fmnl3, Fmr1, Fn1, Fos, Fra10ac1, Frmd4b, Frmd6, Frrs1, Fscn1, Fstl1, Fyn, Fzd1, Fzd6, G3bp1, Gabpa, Gabrb3, Garre1, Gask1b, Gatad1, Gcfc2,
Gcnt1, Gimap1, Gimap4, Gimap6, Ginm1, Gins2, Gipc2, Gja6, Glce, Glipr2, Glud1, Gmfg, Gna14, Gnai2, Gnai3, Gnas, Gnb1, Gnb4, Gng10, Gng11, Gng12, Gng2, Gnptg, Golim4, Golm1,
Golm2, Gpaa1, Gpc6, Gpr137b, Gpr160, Gpr176, Gpx8, Gucy1a2, Gucy1b1, Gypc, H2-Ab1, H2-Ea, H2-Q5, H2-T13, H3f3a, H3f3b, Hdac7, Hdgfl1, Hecw2, Heg1, Hexb, Hfm1, Hgf, Hip1, Hmg20a,
Hmgb1, Hnrnpd, Homer3, Hps5, Hrh1, Hs2st1, Hs3st1, Hspa12b, Hspa13, Hspa4, Hyal5, Hycc1, Icam2, Idi1, Ifi208, Ifi213, Ifi214, Ifi44, Ifit2, Ifit3, Ifit3b, Ifnar1, Ifnar2, Ifngr2, Ift52,
Igf2bp2, Igfbp7, Ikbip, Il13ra1, Il1rap, Il27ra, Il33, Il6st, Impdh1, Ino80b, Ints11, Iqgap1, Irak3, Isy1, Itga1, Itga2, Itga6, Itga9, Itgav, Itgb1, Itgb1bp1, Itgb8, Itm2a, Itm2b, Itm2c,
Itprip, Itpripl2, Itsn1, Jag1, Jam2, Jazf1, Jcad, Jmjd6, Katna1, Kbtbd2, Kctd10, Kctd12, Kctd17, Kctd20, Khdrbs1, Kif17, Kifc1, Kifc5b, Kirrel1, Kitl, Kl, Klf7, Klhl4, Klhl5, Kmt5a,
Knstrn, Kpna3, L1cam, Lama4, Lamc1, Lamp2, Lap3, Laptm4a, Ldah, Ldb2, Ldlrad3, Lefty1, Lefty2, Lemd3, Leprot, Lgalsl, Lhfp, Lhfpl2, Lima1, Lims1, Lipa, Lmcd1, Lmo2, Lox, Loxl2,
Lpar1, Lpar6, Lpcat2, Lpgat1, Lrch1, Lrch2, Lrp12, Lrrc32, Lrrc49, Lrrc58, Lrrc8c, Lrrfip1, Ltv1, Luzp1, Lxn, Ly6e, Ly75, Ly96, Lyar, Lyn, Lyrm1, Lysmd2, Lzts1, Maged1, Mageh1,
Mak16, Mall, Maml2, Man1a, Mansc1, Map2k1, Map3k1, Map3k7, Map4k4, Map4k5, Mapk11, Mapk7, Mapk8ip3, Mapk9, Mapre1, Mapre2, Marchf3, Marcks, Marcksl1, Mbd2, Mbnl1, Mcc, Mcm3ap, Mcrs1, Mctp1,
Mcub, Mdfic, Mdh2, Mecom, Med18, Med4, Med7, Med8, Mef2a, Mef2c, Meis3, Meox1, Meox2, Mesd, Mettl23, Mettl9, Mex3c, Mfhas1, Mgat2, Mgll, Mib2, Mid1, Mief1, Mindy3, Mlec,
Mmd, Mmp14, Mmrn2, Mob1a, Mon1b, Morf4l1, Mpzl1, Mpzl3, Mrm2, Mrpl24, Mrpl27, Mrpl3, Msantd3, Msn, Msx1, Mtmr2, Mtmr4, Mtmr6, Mtpn, Mtrf1l, Mycn, Myct1, Myd88, Myh6, Myh9,
Myo10, Myo1b, Myof, Naa35, Naa40, Naaladl2, Nap1l1, Nav1, Ncan, Nceh1, Nck1, Ncoa7, Ncstn, Ndor1, Ndufa13, Necap2, Nedd1, Nek8, Nelfe, Nes, Nf1, Nfe2l2, Nfkb1, Ngrn, Nif3l1,
Ninj2, Nipbl, Nipsnap3b, Nkiras2, Nlrc5, Nmi, Nop10, Nosip, Notch3, Nptn, Nr1h2, Nr5a2, Nras, Nrep, Nrip1, Nrm, Nrn1, Nrp1, Nrp2, Nrros, Nsmce1, Nsun2, Nsun3, Nsun5, Nthl1,
Nucb2, Nucleolin, Nudcd1, Nudcd3, Nudt1, Nudt12, Nup54, Nutm1, Nxn, Nxt2, Nynrin, Oas2, Oas3, Odad3, Odad4, Odf2l, Ogfod2, Ogfrl1, Ogg1, Olfml1, Orai1, Osbpl10, Osbpl8, Ostf1, Otud5,
Otud6a, P4hb, Pabpc4l, Pacsin2, Pafah1b2, Paip2, Pam, Pappa, Papss2, Paqr8, Parp9, Parvb, Patl1, Pcdh12, Pcdh17, Pcdhb15, Pcdhb5, Pcdhb7, Pcdhb9, Pcdhgc3, Pcgf1, Pdap1, Pdcd1lg2, Pdcl, Pdgfd,
Pdgfra, Pdia5, Pdp1, Pdpn, Pea15a, Peak1, Pecam1, Pex11a, Pgap3, Pgm2, Pgm2l1, Pgm5, Pgrmc1, Phactr2, Phb2, Phf24, Picalm, Piezo2, Pigk, Pih1d1, Pik3c3, Pik3cg, Pip4k2a, Pla2g4a, Plat,
Plau, Plaur, Plekhg1, Plekho2, Plk2, Plod3, Plp2, Plppr4, Pls3, Plvap, Plxdc2, Plxnd1, Pmp22, Pnkp, Podxl, Pofut4, Poglut2, Poglut3, Pola1, Poldip2, Polr2m, Ppil1, Ppme1, Ppp1r2, Ppp1r9a,
Ppp2cb, Ppp2r5e, Ppp3cb, Ppp3r1, Ppt1, Prcp, Prdx5, Prex2, Prickle1, Prkar1a, Prkar2b, Prkch, Prkcsh, Prkd3, Prmt1, Prnp, Procr, Pros1, Prpf19, Prps1, Prps1l3, Prps2, Prr5l, Prrg1, Prrg2,
Prrx1, Prss23, Prxl2c, Psmb9, Psmc2, Psmd12, Psmd8, Ptbp3, Ptgs1, Ptk2b, Ptma, Ptpn12, Ptpra, Ptprb, Ptpre, Ptprk, Ptrh2, Pttg1ip, Pxdn, Pycr2, Pygl, Pym1, Pyroxd1, Qki, Qpct,
Rab11a, Rab22a, Rab31, Rab3c, Rab40c, Rab6a, Rab8b, Rabl3, Rac1, Rai14, Rala, Ralb, Ramp2, Rap1b, Rap2a, Rap2b, Rap2c, Rapgef4, Rasa3, Rasal2, Rasgrf2, Rasgrp3, Rassf3, Rassf9, Rb1,
Rbak, Rbm8a, Rbm8a2, Rbms1, Rcan3, Rcbtb1, Rcn1, Rcsd1, Rdx, Reck, Recql, Rexo5, Rfc4, Rfk, Rfx8, Rgs5, Rhoa, Rhoj, Rhot2, Rin2, Rit1, Rlim, Rnf11, Rnf125, Rnf144a,
Rnf167, Rnf2, Robo1, Robo4, Rp2, Rpl19, Rps18, Rps6ka3, Rsl24d1, Rsu1, Rtn4rl2, Runx1, S100a10, S100a16, S100a3, S100a6, S1pr3, Sarm1, Sash1, Sav1, Sbf1, Sbno2, Scarb2, Scarf1, Scn4b,
Scoc, Scube2, Sdc2, Sdcbp, Sec11a, Sec23a, Sec24c, Sec24d, Sel1l3, Selenon, Selp, Sema5a, Sema6a, Sema7a, Septin10, Septin11, Septin2, Septin7, Serpine2, Serpinh1, Serpini1, Sertad3, Sf3b2, Sf3b3, Sgtb,
Sh2b3, Sh2d3c, Sh3bgrl, Sh3glb1, Sh3kbp1, She, Shisa5, Shoc2, Shroom4, Sinhcaf, Sipa1l2, Sirpa, Sirpb1a, Sirpb1b, Sirpb1c, Skap2, Slc15a3, Slc16a1, Slc16a14, Slc16a7, Slc25a11, Slc25a32, Slc25a43, Slc26a11, Slc26a2,
Slc30a7, Slc33a2, Slc35g2, Slc35h1, Slc39a6, Slc43a3, Slc51b, Slc66a3, Slc71a2, Slc9a6, Slc9a9, Slc9b2, Slco3a1, Slfn1, Slfn2, Slfn3, Slfn4, Slfn5, Slit3, Smad1, Smad5, Smagp, Smarce1, Smim15, Smim26,
Smim3, Sncaip, Snrk, Snrnp27, Sntb2, Snx10, Snx3, Snx30, Snx5, Snx6, Socs5, Sox4, Sox7, Sp3, Spaca1, Spam1, Sparc, Sparcl1, Spata33, Spg11, Sphk1, Spred1, Spred2, Sptan1, Sptlc1,
Sptlc2, Srbd1, Srgap2, Srp72, St6galnac3, St8sia4, Stard3nl, Steap4, Stim2, Sting1, Stk10, Ston1, Stx11, Stx6, Sub1, Sulf2, Sult2b1, Sumo2, Sumo3, Susd1, Sv2b, Swap70, Sypl1, Syt11, Szrd1,
Szt2, Tacc2, Taf13, Taf1b, Taf1c, Taf9b, Tagln2, Tank, Tap2, Tasp1, Tbc1d9, Tbcc, Tceanc2, Tcf4, Tcf7, Tefm, Tek, Tent2, Tfcp2, Tfdp1, Tfg, Tfpi2, Tgfb1, Tgfbi, Tgfbr1,
Tgfbr2, Thap12, Thbd, Thoc2, Thoc5, Thoc7, Thrb, Thsd1, Thsd7a, Tiam1, Tie1, Tigd4, Timm29, Timm8b, Timmdc1, Timp1, Tiprl, Tll1, Tlr3, Tm4sf1, Tm9sf3, Tmcc3, Tmed7, Tmem109, Tmem123,
Tmem132a, Tmem167, Tmem203, Tmem43, Tmem47, Tmem50a, Tmem87b, Tmod3, Tmsb10, Tnfaip8, Tnfaip8l1, Tnfaip8l3, Tnfrsf11b, Tnfrsf1b, Tnfrsf21, Tnfsf10, Tnrc6a, Tomm20, Tomm40, Tpbg, Tpm4, Tpst1, Tpt1, Tpx2, Tram1,
Trappc1, Trappc6b, Trim35, Trim60, Trpv2, Tsc2, Tshz2, Tshz3, Tspan12, Tspan14, Tspan18, Tspan3, Tspan31, Tspan7, Tsr3, Tssc4, Tssk6, Ttc23l, Ttl, Ttpal, Ttyh2, Tubgcp4, Tusc3, Twf1, Twsg1,
U2surp, Uba2, Uba6, Ubac1, Ube2a, Ube2e1, Ube2e2, Ube2e3, Ube2f, Ube2j1, Ube2q2, Ube4a, Ublcp1, Ubtd2, Ubxn2a, Uevld, Ufd1, Ugdh, Uggt2, Uqcc1, Usp30, Usp6nl, Uspl1, Vamp3, Vamp7,
Vasn, Vcam1, Vcan, Vegfc, Vezf1, Vim, Virma, Vma12, Vma21, Vmp1, Vopp1, Vps26a, Vps26b, Vps52, Vsir, Wdfy1, Wdr1, Wdr26, Wdr35, Wdr37, Wdr41, Wipf1, Wls, Wwtr1, Xpot,
Xrcc4, Xxylt1, Yap1, Ybey, Yes1, Yipf2, Yipf5, Yjefn3, Ywhab, Ywhaq, Ywhaz, Zbtb11, Zcchc10, Zdhhc20, Zdhhc5, Zeb1, Zeb2, Zfp110, Zfp12, Zfp3, Zfp316, Zfp366, Zfp369, Zfp385a, Zfp397,
Zfp521, Zfp532, Zfp59, Zfp60, Zfp607a, Zfp607b, Zfp626, Zfp653, Zfp850, Zfy1, Zfy2, Zmat3, Zmpste24, Znhit2, Zscan29, Zswim3, Zswim9, Zwilch
